Organism: Mus musculus
Source: miEAA, GO Annotations indirect mature

microRNAs (41):
- mmu-miR-148b-3p
- mmu-miR-324-3p
- mmu-miR-673-3p
- mmu-miR-3473c
- mmu-miR-486b-5p
- mmu-miR-5127
- mmu-miR-291a-3p
- mmu-miR-150-5p
- mmu-miR-486a-5p
- mmu-miR-181c-5p
- mmu-miR-105
- mmu-miR-335-5p
- mmu-miR-122-5p
- mmu-miR-3074-1-3p
- mmu-miR-378a-3p
- mmu-miR-302a-3p
- mmu-miR-302d-3p
- mmu-miR-3473d
- mmu-miR-328-3p
- mmu-miR-3058-5p
- mmu-miR-291b-5p
- mmu-miR-295-3p
- mmu-miR-294-3p
- mmu-miR-181d-5p
- mmu-miR-712-5p
- mmu-miR-181b-5p
- mmu-miR-155-5p
- mmu-miR-3110-5p
- mmu-miR-1968-5p
- mmu-miR-302b-3p
- mmu-miR-152-3p
- mmu-miR-674-5p
- mmu-miR-291a-5p
- mmu-miR-509-5p
- mmu-miR-148a-3p
- mmu-miR-181a-5p
- mmu-miR-126a-5p
- mmu-miR-331-3p
- mmu-miR-1960
- mmu-miR-5125
- mmu-miR-409-3p

microRNA set: beta-2-microglobulin binding (GO:0030881)
